# G protein-coupled acetylcholine receptor activity

Organism: Canis lupus familiaris
Source: Gene Ontology annotations
Aspect: molecular function
Evidence codes: IBA biological aspect of ancestor; IEA electronic annotation

Combining with acetylcholine and transmitting the signal across the membrane by activating an associated G-protein; promotes the exchange of GDP for GTP on the alpha subunit of a heterotrimeric G-protein complex.

Genes annotated directly (3):
- CHRM2 (cholinergic receptor muscarinic 2): enables, IEA
- HRH3 (histamine receptor H3): enables, IEA
- HRH4 (histamine receptor H4): enables, IEA

Genes annotated directly: enables, IEA; IBA (4):
CHRM4, CHRM1, CHRM3, CHRM5

Identifier: GO:0016907
Synonyms: acetylcholine receptor activity, G-protein coupled; G protein coupled acetylcholine receptor activity; G-protein coupled acetylcholine receptor activity; metabotropic acetylcholine receptor activity; muscarinic acetylcholine receptor activity
Parent terms: is a G protein-coupled amine receptor activity; is a acetylcholine receptor activity; is a G protein-coupled neurotransmitter receptor activity
